# TRAPPC8

Organism: Homo sapiens
Source: miEAA, NPInter mature

microRNAs (21):
- hsa-miR-320a-3p
- hsa-miR-27a-3p
- hsa-miR-487a-3p
- hsa-miR-135a-5p
- hsa-miR-330-3p
- hsa-miR-320d
- hsa-miR-154-3p
- hsa-miR-4770
- hsa-miR-320c
- hsa-miR-135b-3p
- hsa-miR-128-3p
- hsa-miR-495-3p
- hsa-miR-3681-3p
- hsa-miR-5688
- hsa-miR-143-3p
- hsa-miR-6088
- hsa-miR-4429
- hsa-miR-136-3p
- hsa-miR-27b-3p
- hsa-miR-320b
- hsa-miR-216a-3p
